# PMC5589904-41598 2017 11366 MOESM3 ESM.xls-HT144 shBRN2 UP AND DOWN-Symbol

Organism: Homo sapiens
Source: Enrichr library Rummagene signatures
Set type: gene sets mined from supplementary tables of open-access papers
Resource: https://rummagene.com/

Labelled up (242):
RDH10, PREP, ZNF322, TMX4, NCOA7, NPTX1, TIMM8A, SERPINA3, SOX10, LOXL3, PTGS2, KLF9, PAWR, HTRA1, CDC42EP5, ACAT2, NFIC, ATPAF1, CUEDC1, GNG7, NR4A2, CADM4, APOBEC3H, TRIB2, ARID5B,
SLC18B1, MIA, COASY, BIRC3, HPCAL1, TFPI, CD59, ERO1B, CD68, TMEM175, GMPR2, FABP7, IFRD1, KAT2B, TSPAN13, JUND, APOBEC3F, SGK1, XBP1, NCALD, PYROXD2, APOD, ROPN1, XPR1, FNBP1,
REEP6, CTSZ, CHN1, TM9SF4, THBS3, OLFML2A, IRF2BPL, DLX1, SEMA3B, IL11RA, ZCCHC17, CACNB3, BTBD2, GBP3, C1RL, ANKRD1, SPARC, TRIM8, IFITM3, CHM, SIDT2, BCHE, H2BC13, FLNB, IFIT2,
SYNM, GBP2, CEBPD, PRKAG2, RCAN1, GPR37, CARD10, ARHGEF6, TF, BSCL2, SOCS2, SHMT1, SHC1, H2AC19, ESYT2, HDHD2, H2BC5, TCF12, PRKD1, ARHGEF3, IFIT1B, ATP6V0B, FAM20A, PLAT, PTGES,
POU3F2, KLF2, HMGCS1, CPA4, CCL5, NGRN, CYBRD1, EML3, ZSWIM8, IFT38, LAMA4, RAC1, MVP, MC1R, SCRG1, TRIM9, IGFBP5, PRICKLE2, EBF3, SDC2, MTF2, ORC6, DNASE1L1, TMEM100, BACE2,
CDH19, FAM20C, ZNF689, ANKS1A, ENPP2, SQLE, ADARB1, ART3, VPS26A, LMBR1, HLA-DMB, IL15, BTBD3, ROPN1B, CD55, GPR162, TEX30, SMAGP, HAPLN1, UCK2, DHRS1, TBX2, CD99L2, ABHD17C, SLIT2,
QPRT, RHBDF1, UBAP2L, RGL1, ISG15, PLAUR, TPMT, MIS18A, LMNA, GAS7, SKP2, CDC25A, NIPAL3, IKBIP, SUMF2, CPXM2, DNAJB6, ATP13A1, GBP1, ERBB3, HLA-DQA1, IFIT1, CTSC, WARS1, APOBEC3B,
NRBP2, GADD45A, RNF150, TENT5A, PRSS33, IFFO2, FLOT2, HLA-DOA, BRIX1, ALKBH5, RPL14, NEUROG2, C1R, RHOB, EVI5L, PTPN11, SLITRK5, A2M, HLA-DMA, CEMIP, ST8SIA5, MXD4, SPP1, HLA-DQA2, IGSF3,
HBEGF, KIRREL1, H2AC18, GABARAP, MATN2, ADRB2, ST6GALNAC2, STARD13, IFITM1, TNFRSF19, MGP, FAM3C, ALDH3B1, FAM234A, TESK2, LAPTM5, APOBEC3G, FUCA1, FAM120B, IRF9, SLC35F1, PLSCR4, ST6GAL1, SNAI2, MRPS5,
CDKN1A, GPNMB, YPEL2, S100A4, MSMO1, IGFBP3, COL8A1, LYPD1, PCOLCE, OASL, CCN1, EIF5, NDRG1, FST, APOBEC3D, CORO1B, EXTL1

Study: PMC5589904
